# Bpifc

Organism: Mus musculus
Source: miEAA, miRTarBase mature

microRNAs (16):
- mmu-miR-466b-3p
- mmu-miR-466i-3p
- mmu-miR-466a-3p
- mmu-miR-329-3p
- mmu-miR-466f-3p
- mmu-miR-297b-3p
- mmu-miR-1191a
- mmu-miR-466c-3p
- mmu-miR-466m-3p
- mmu-miR-466d-3p
- mmu-miR-467g
- mmu-miR-466o-3p
- mmu-miR-466p-3p
- mmu-miR-466e-3p
- mmu-miR-362-3p
- mmu-miR-1b-5p
